# tonsil

Organism: Homo sapiens
Source: Harmonizome dataset GeneRIF Biological Term Annotations
Set type: biological term
Association: gene-biological term associations from literature-supported statements describing functions of genes
Measurement: association by literature curation

The human palatine tonsils and the nasopharyngeal tonsil are lymphoepithelial tissues located in strategic areas of the oropharynx and nasopharynx, although most commonly, the term tonsils refers to the palatine tonsils that can be seen in the back of the throat. (BRENDA Tissue and Enzyme Source Ontology, BTO_0001387)

Genes (27):
BCL6, CCR10, CCR5, CCR6, CD320, CR1, CXCR4, EGFR, FCRLA, HIF1A, IGH, IL2RA, IL6, KDSR, KRAS, MBL2, MKI67, MS4A1, MTA1, NFKB1, RAG1, RAG2, SCGB1D4, SDC1, TGFB1,
TLR10, UBE3A
